Organism: Homo sapiens
Source: miEAA, GO Annotations indirect mature

microRNAs (3):
hsa-miR-1-3p, hsa-miR-193b-3p, hsa-miR-29c-3p

microRNA set: 3-methyl-2-oxobutanoate dehydrogenase (2-methylpropanoyl-transferring) activity (GO:0003863)
